Organism: Homo sapiens
Source: Rat Genome Database disease ontology annotations
Evidence codes: IAGP association of genotype and phenotype

Genes annotated directly (1):
- KLHL41 (kelch like family member 41): IAGP from ClinVar; IAGP from OMIM; IAGP from ClinVar PMID:16199547; 3 more

Disease: nemaline myopathy 9
A nemaline myopathy characterized by onset in early infancy of muscle weakness with variable severity that has material basis in homozygous or compound heterozygous mutation in the KLHL41 gene on chromosome 2q31.
Identifier: DOID:0110929
Synonyms: NEM9
Parent terms: is a autosomal recessive disease; is a nemaline myopathy
